# Regulation of Dephosphorylation (GO:0035303)

Organism: Homo sapiens
Source: Enrichr library GO Biological Process 2026
Set type: genes annotated to a Gene Ontology biological process
Resource: http://www.geneontology.org/

Genes (12):
- CDK5RAP3 (CDK5 regulatory subunit associated protein 3)
- MTMR2 (myotubularin related protein 2)
- EPM2A (EPM2A glucan phosphatase, laforin)
- PPP1R17 (protein phosphatase 1 regulatory subunit 17)
- SMG6 (SMG6 nonsense mediated mRNA decay factor)
- MTMR9 (myotubularin related protein 9)
- MTMR1 (myotubularin related protein 1)
- MTMR3 (myotubularin related protein 3)
- SMG7 (SMG7 nonsense mediated mRNA decay factor)
- SRC (SRC proto-oncogene, non-receptor tyrosine kinase)
- SMG5 (SMG5 nonsense mediated mRNA decay factor)
- INPP5K (inositol polyphosphate-5-phosphatase K)
